Organism: Escherichia coli K-12
Source: Gene Ontology annotations
Aspect: molecular function
Evidence codes: EXP inferred from experiment; IEA electronic annotation

Genes annotated directly (1):
- glgX: enables, EXP PMID:15687211; EXP PMID:779849; EXP PMID:8576033; IEA

GO term: limit dextrin alpha-1,6-maltotetraose-hydrolase activity
Catalysis of the hydrolysis of (1->6)-alpha-D-glucosidic linkages to branches with degrees of polymerization of three or four glucose residues in limit dextrin.
Identifier: GO:0120549
Synonyms: glycogen debranching enzyme
Parent terms: is a hydrolase activity, hydrolyzing O-glycosyl compounds
